regulation of ryanodine-sensitive calcium-release channel activity
Mus musculus, Gene Ontology annotations

Any process that modulates the activity of a ryanodine-sensitive calcium-release channel. The ryanodine-sensitive calcium-release channel catalyzes the transmembrane transfer of a calcium ion by a channel that opens when a ryanodine class ligand has been bound by the channel complex or one of its constituent parts.

Identifier: GO:0060314
Parent terms: is a regulation of transmembrane transporter activity; is a regulation of release of sequestered calcium ion into cytosol
Child terms with annotated genes: negative regulation of ryanodine-sensitive calcium-release channel activity (3)
Aspect: biological process
Evidence codes: IBA biological aspect of ancestor; IMP mutant phenotype; ISO sequence orthology; ISS sequence or structural similarity

Genes annotated directly (5):
- Calm1 (calmodulin 1): involved in, ISS; ISO
- Jph3 (junctophilin 3): involved in, IMP PMID:16809425
- Jsrp1 (junctional sarcoplasmic reticulum protein 1): acts upstream of or within, IMP PMID:16638807
- Pln (phospholamban): acts upstream of or within, IMP PMID:10603936
- Selenon (selenoprotein N): involved in, ISS; IBA; ISO

Further genes annotated to more specific terms (2):
- Calm2 (calmodulin 2)
- Pkd2 (polycystin 2, transient receptor potential cation channel)
